Organism: Schizosaccharomyces pombe
Source: PomBase single-locus phenotype annotations

Genes whose perturbation gives this phenotype (1):
- SPOM_SPCC417.09C (transcription factor): sdr1delta (deletion, microscopy) PMID:39105351

Phenotype: decreased sporulation frequency during phosphate starvation
A cell population phenotype in which the frequency of occurrence of ascospore formation is decreased after phosphate removal.
Identifier: FYPO:0008065
Parent terms: is a decreased sporulation frequency
